# NAD(P)H dehydrogenase (quinone) activity

Organism: Aspergillus nidulans FGSC A4
Source: Gene Ontology annotations
Aspect: molecular function
Evidence codes: IBA biological aspect of ancestor; IEA electronic annotation

Catalysis of the reaction: NAD(P)H + H+ + a quinone = NAD(P)+ + a quinol.

Genes annotated directly (3):
- ANIA_07500 (NADH-ubiquinone reductase (H(+)-translocating) ndeA): enables, IBA
- pst2 (putative NADH-quinone oxidoreductase Pst2): enables, IBA; IEA
- ANIA_08360 (NADPH-dependent oxidoreductase): enables, IBA

Further genes annotated to more specific terms (1):
ANIA_01094

Identifier: GO:0003955
Parent terms: is a oxidoreductase activity, acting on NAD(P)H, quinone or similar compound as acceptor
Child terms with annotated genes: NADH dehydrogenase (quinone) (non-electrogenic) activity (1)
